Slc7a5
Mus musculus, miEAA, miRTarBase mature

microRNAs (4):
mmu-miR-19b-3p, mmu-miR-30e-5p, mmu-miR-425-5p, mmu-miR-694
